Organism: Gallus gallus
Source: miEAA, miRBase Seed family mature

microRNAs (1):
- gga-miR-7476-5p

microRNA set: CUUAGCU
